Organism: Homo sapiens
Source: GTRD 20.06 (part 1 of 9)
Method: at least one ChIP-seq meta-cluster of the factor in the promoter, -1000 to +100 bp from the transcription start site

Bound genes (24609):
MIR4679-1, AL158207.2, ENSG00000264668, MYBPH, AC005828.2, ENSG00000283189, LATS2, RN7SL211P, ZNF331, CNPPD1, PTGES2-DT, LOC100420531, ENSG00000214796, ENSG00000267486, ENSG00000250100, RN7SL304P, C2orf69, SLC19A1, SYNGR1, UBE2S, ENSG00000228695, WDPCP, ENSG00000255054, ENSG00000230865, STK10,
STK32C, ATP13A3, LINC00543, RNF139, BIRC2, ATAD5, SPOCK3, ZNF792, TAF1D, AC021594.1, HIP1, YTHDC2, PLPP1, HMOX2, SIK3, ENSG00000183308, LOC124903523, RAB35-AS1, TFB2M, SLC25A1, MIR8078, LINC01273, ARHGDIA, RNU6-437P, ENSG00000251445,
RPS7P10, CUL3, SNHG5, RAB31, ENSG00000259702, GORASP2, EIF2B1, ENSG00000213014, LINC00477, MAPK7, BRD10, PHC2, RNVU1-6, EFCAB10, PSMA7, SPAG4, AP000919.4, ENSG00000270244, TAFA1, DYNC1I2, MYH11, PAICS, MYL11, ZKSCAN5, ENSG00000236333,
MIR3921, ENSG00000237980, TIMM44, ENSG00000272601, ADISSP, BSN-DT, AC093725.1, RC3H2, ENSG00000254272, PNPLA4, NUP210, PRR15, TAF1A-AS1, LOC101928796, SLC11A2, AF111167.1, RNU6-563P, LRP2BP, THAP6, SLCO6A1, PLA2G4B, ABCC12, RPL13AP20, ETFB, CAPN1,
ZNF623, AC002310.4, E2F4, PDE6B, SATB2, AP001160.2, PHF21A, MOGAT2, LINC01504, ENSG00000229666, EHD2, ZNF608, ENSG00000231702, CYB5A, DENND4C, LOC124900425, CYP17A1, TCTN2, APTX, COQ8B, DYM-AS1, AREG, RNU6-1248P, RAB35, CHRNA9,
AC106791.2, FSD1L, TACC2, LDLRAD4, GGN, LOC105376314, LOC401703, ZAR1L, STPG2, ANKRD42, CFAP126, ENSG00000257289, ENSG00000183688, LITAF, LINC02271, AC012615.2, LOC124900453, ENSG00000278924, AP001363.2, RPL6P7, ACE, AC016526.4, CFAP43, ZNF569, RNU6-1230P,
EIF1AX, EIF4A1P7, OTUD7B, ENSG00000248161, ZNF582, MIR1183, STEAP1, ENSG00000253213, ATP10B, AC092807.3, ABTB3, CCDC172, ENSG00000266858, ENSG00000178458, MARCKS, ENSG00000247699, GET4, ENSG00000240219, NLRC3, LOC124900178, ZNF84-DT, ENSG00000226419, LOC124900471, AKAP6, CDC5L,
ENSG00000235685, ZNF620, ADAM9, TLR9, EZR, SPINDOC, CYP51A1, LINC02784, MIIP, MTND6P5, AIFM2, SNORA18, MIR4746, LCAT, LINC02912, GNPDA1, SHROOM1, DNAH14, AL360012.1, ENSG00000254892, ENSG00000223734, ENSG00000230295, AC018607.1, CLASP1, PCDHA3,
PRNT, LOC646012, ENSG00000268222, CCDC192, SUGT1, NEIL2, ENSG00000256630, MKI67, TPRG1L, LRRC41, KLRG2, ENSG00000229221, AC015912.3, MYL6, SNRPF-DT, PIERCE2, RLIG1, P2RY6, CFI, GPR35, CD200R1, ENSG00000254854, CCT6A, CYP11B2, ENSG00000272762,
UCKL1-AS1, CACYBP, SBF2-AS1, LOC100288001, TMEM64, AL352979.2, POR, INKA2, LOC100420211, ENSG00000224441, LINC02734, ZNF852, HNRNPH3, SNRPB2, PARD6G-AS1, ZNF536, MIR4773-1, ENSG00000233868, SLC71A1, LCN15, EOGT, MCMBP, LCMT1, POFUT1, KDM7A-DT,
AP003027.1, LOC124901020, CES4A, PDP2, ITFG2-AS1, VARS1, ENSG00000283495, AL031283.3, HELB, VPS13A, ENSG00000232610, TSHR, GOLGA4-AS1, MCL1, IQGAP2-AS1, ENSG00000255530, ATXN2L, FAM247B, PSMD13, PNRC1-DT, EDDM3A, SNRNP200, ENSG00000279473, MGST1, EGOT,
KARS1, ENSG00000258376, LDLRAD4-AS1, PKM, GREB1L, ENSG00000229931, PTPRM, CHD8, MDC1, RN7SL130P, RPL6, AP000911.1, CPNE2, TMEM212, SETX, RN7SL338P, TRBC2, ZNF573, ENSG00000279753, AL158211.3, LINC00917, SNORD3J, ARSB, ENSG00000220377, KSR1,
ENSG00000259033, BX323046.1, NKIRAS1, RSPO2, FGFBP2, C22orf46P, ALOXE3, SPEF1, ZNF212, ENSG00000229338, GMDS, AP3M1, ZCCHC24, ENSG00000265008, LINC01124, AHDC1, RNA5SP228, UBE2J2, RNA5SP18, EXOSC8P1, TMTC2, ENSG00000172014, RPL7AP82, OLFML2B, ENSG00000264186,
CABIN1, UBA1, AC098798.1, SLFN12L, ENSG00000253894, ZNF277, ZC4H2, EDNRB, LINC00968, TNFSF12, POLD3, ZYG11A, SYNJ1, VNN3P, LINC01572, DDIT4, ALKBH6, ENSG00000266929, ENSG00000248170, LOC107986494, FOXQ1, AL356489.1, GPKOW, ENSG00000230595, HK2,
SNORD60, C1orf116, ZBTB11, ENSG00000251151, RPL23AP18, RPL13AP27, AC010487.3, LRMDA, GDPD3, L3HYPDH, EEF1A1P45, TSPAN17, PRR20G, LINC01852, MT-CO1, ERLIN1, ECI2-DT, C1QTNF7, CHRNA4, EXOSC1, KAT2A, SLC37A3, COASY, EMSY, IDH3A,
ENSG00000280968, SNORD18B, MAT2A, RN7SL492P, HECTD2, PODXL, HTRA3, SLC23A1, FOXK1, TRIM61, PLEKHB1, MIR548AA1, RP9, LDB2, KRT222, GOSR2, COL4A5, ST3GAL3, AGRP, LOC124901405, ENSG00000264070, HNF1A-AS1, TIMM10B, NPVF, TTC27,
KDM5B, TNIP3, NCMAP, AL035701.1, STOX1, SMCO2, AC078883.2, DCC, SLC35A5, VPS50, PTRHD1, ENSG00000245768, LOC100533679, PLCXD2, ARL17B, AFDN, LOC124903629, ZBTB47, RN7SL464P, ENSG00000271418, ISCA1, PAX5, NMNAT2, PPP1R21, PRSS21,
ENSG00000249786, ENSG00000253669, LOC102723701, AL365273.1, NOP58, CHD9NB, ENSG00000260565, DONSON, NT5C1A, STX4, ENSG00000253395, ENSG00000283233, IFFO1, GSTT4, AP1S2, LOC105377603, AC117498.1, ENTPD5, PDLIM7, TTC7B-AS2, MARCHF9, LOC124906712, MIR152, HYAL4, ENSG00000220848,
ALG1L2, ENSG00000224851, XPO5, SPECC1L, ENSG00000239435, RNF215, ETNK1-DT, PROCR, POLR2F, RN7SL41P, ZNF566-AS1, DLGAP1, ENSG00000279229, TMEM131, HOXC5, KRT17P6, OR2B7P, PTPN22, RN7SL734P, WDR31, BANF1, PHF8, RC3H1-DT, SLC38A10, NSUN4,
FAM66C, PCBP3, MS4A4A, CACUL1, PLEKHG5, NLRP2, ZNF821, ENSG00000247199, APOC1P1, AC024909.1, RNA5SP367, COL28A1, ZNF225, PRRC1, RALYL, ENSG00000233933, ENSG00000239523, LINC01011, AC123595.1, WWC3, HDHD2, AC004771.4, ANKRD55-AS1, RNU5F-4P, RNU7-4P,
PURA, TSHZ1, RNU6-745P, ENSG00000251535, RNF5, RPL10P5, MELK, RNA5SP397, ITPKB, AL161747.2, GPR4, RASGEF1B, DTD1, SDHAP2, PPAN, AC026462.4, RPS23P10, BORCS6, RPS20P28, AP000915.1, MIR203B, CTDP1, SND1, SHPK, LOC124904802,
ENSG00000181097, LOC105370969, PCM1, ENSG00000249846, RPS7P1, TIMP4, MUL1, MRNIP-DT, RNU6-299P, RPL31P8, PEX5, ZNF543, ENSG00000116957, DCAF11, TMEM52B, PRDM4, ENSG00000232756, BET1L, AP4S1, MIR7153, RETREG1, AC114501.3, EYA1, MIR4289, MLKL,
AC125494.1, ZSCAN10, AL731568.1, CLCNKA, ENSG00000243044, LL0XNC01-250H12.3, HMGB3P16, LOC391741, ENSG00000248925, ENSG00000271284, SYF2P1, PDZD11, RPS3P2, TMEM144, RNU4-40P, PSME1, H1-5, TEX10, M1AP, SS18L1, SUPT16HP1, SFMBT1, LOC100420642, LOC124904546, ENSG00000242154,
ENSG00000279283, LYRM2, NEGR1, FBXO11, NUDT1, AC026333.3, CDKN2B-AS1, CBLB, ZNF442, ENSG00000213888, HNRNPA1P42, CCDC116, ENSG00000254762, CEACAM18, CASC11, RORA-AS1, FRG1, CLDN11, LARP7, LOC105372705, EIF3H, PDHA1P1, RPS11, FERMT1, FRMD6-AS1,
IGHV4-55, H1-9P, NTM-AS3, FMC1, NHLRC3, ABCB7, GPAT4, LINC01800, NEU3, TNFRSF11B, ANKRD44-IT1, ELMOD1, EPHA1, AC084024.3, MCM8-AS1, CIMIP2B, EMILIN2, NIPAL3, MED15, SLC7A6, RNU6-598P, C17orf58, ENSG00000259685, Z99289.2, SETD9,
RFKP2, MSN, SKAP1-AS2, ZNF155, SLC25A24, NFIL3, SAMD8, PPP1R3C, ZNF24, LIAT1, LOC124900322, ACKR2, MYPOP, TBC1D19, CORO1B, AC068724.1, SHE, SLC18A2, CHMP6, ARL2BPP10, HSD17B3-AS1, MIR4795, BCAR1, TRBV15, TEC,
ENSG00000228839, ENSG00000221562, UHMK1, MYO18B, MTCP1, AC135048.2, RAB11FIP1, LINC02361, FTX, TTLL13, AZU1, MGAM, AC116021.1, STIMATE, ENSG00000234658, TMEM170B, NR4A1, MT-TA, GALNT10, ZNF544, GUCA1A, ENSG00000260233, USP3, ADGRB3, ACACB,
ARSL, FAM193B, MIR6854, LINC02971, ENSG00000278330, ZNF879, ENSG00000258026, ENSG00000256826, MEA1, AC144836.1, ENSG00000232298, VAT1, AC004528.1, RPL7A, ENSG00000228426, AC011500.3, SEC63, AL355075.4, ATP5MK, INCA1, SQSTM1, CDC123, EXOSC2, MAPK8, DYNLL2-DT,
H3C9P, ENSG00000263460, TSPOAP1, AP001880.2, APOD, AL365203.2, PTGFR, UROC1, NMI, CNRIP1, DENND2B, RNA5S12, DCAF8, FOXN4, SPRED1, CCNH, RNF170, NUP188, ZNF606, ENSG00000233264, AC025287.3, ENSG00000231743, AL359682.1, TPMT, RNU6-653P,
TBL2, C8B, SLC10A3, CYTH3, ERLN, FHL1, AC239800.2, RFXAP, TMEM130, SNORD42B, DDX25, CEACAM1, SALL2, MRPL21, LOC100128362, HERC5, HNRNPU, ENSG00000225582, DCXR-DT, YPEL2, RUSC1-AS1, LOC105369728, ZBTB2, ENSG00000259370, NR1I3,
EIF4BP2, CSMD1, POLR1HASP, AHR, MBD5, ARFGAP3, NOX4P1, AL022313.2, PPIG, TRA2B, FAM86B3P, KLHL9, ENSG00000255409, ST6GALNAC3, ENSG00000281613, OBSCN-AS1, SFI1, ENSG00000229831, ACAT1, RSPRY1, STAG3L5P, MIR5194, KLHL20, CALM1, FAM222A,
NFIC, ART3, ANKRD18B, ENSG00000239995, AC115618.1, KIFAP3, RAD54L, SLTM, ADAM32, MIR3617, HADHB, TAP2, AP002478.2, IQSEC3, SUN2, PPT1, AREL1, SERBP1, LGALS1, ACE2-DT, ENSG00000243225, GFAP, LPO, TMEM248, SNORD16,
CLDND1, ENSG00000272617, FAM120B, KCNIP3, RN7SL854P, DCTN6-DT, IGFL2-AS1, AL109811.2, LOC101928389, OCEL1, OVGP1, ENSG00000259288, ENY2, ADH5, PRAM1, RNA5SP320, ENSG00000224616, ENSG00000254610, ENSG00000238029, ENSG00000270332, COA6-AS1, PTGER1, EMC4, FXYD5, ENHO,
SPATA1, TMPPE, EPB41L3, AC025165.5, SAA2-SAA4, AC243571.2, LINC02870, NPAS3, SCAT8, AL049780.1, NDUFB9, H2BC5, TWF1, FAM86EP, HMGA2, ENSG00000249956, FTSJ1, AQP5-AS1, AC020651.1, AK9, ENSG00000258658, FHAD1, ENSG00000248635, GPR180, TTI2,
ENSG00000237494, SORL1, ENSG00000283064, ENSG00000269711, SUZ12, RNU6-1161P, H4C6, CDC27, CBX2, RNF149, ENSG00000205682, ZFAS1, ENSG00000259068, SLC30A5, LHX6, ACSS2, ENSG00000266865, ENSG00000266527, MIR7845, DCK, MIR4435-2, ENSG00000275198, ZNF638, HAUS8, CD163L1,
NUCKS1, ING2-DT, UBE2C, C5orf15, FIP1L1, RARS1, AL732314.6, ENSG00000259467, MIR6828, PLCB3, PRR18, RN7SL596P, ENSG00000231124, TMEM183AP4, DHRS3, DLGAP4-AS1, ITFG2, MIR1273H, DPY30, AL645941.1, EBLN1, HIVEP2, EEF1GP3, RBFOX2, TMEM38B,
DBNL, HLA-DQB2, SERPINC1, ENSG00000228506, ATG2A, RNU6-485P, RNA5SP384, AL354861.3, GRHL2-DT, VWCE, NCKAP1, AC006159.2, FERP1, BBS5, AC008750.5, LINC01748, AL133353.1, ATF7IP, LOC613206, RBFA, ALG2, CLEC7A, SDCBP2, AL360268.2, LY6S-AS1,
ATP5MJ, MIR4294, RNU2-4P, ENSG00000269968, AP001033.2, ENSG00000231542, SNORD113-3, CGAS, STRADB, CCBE1, C17orf67, ENSG00000215154, MED27, LINC01623, SUCLG2-DT, AL589935.1, IFNLR1, ENSG00000280399, LRRC42, SRCAP-AS1, ENSG00000266575, AC010551.3, BLVRB, ENSG00000261202, OR6D1P,
ECSIT, ENSG00000219653, STAT6, SH2D2A, ENTPD1, CYTH1, RUFY1, FGA, ENSG00000255331, FBXL19, GPER1, MKLN1-AS, APEH, EYA3, HTT, TNNI2, ATPSCKMT, SCTR-AS1, U62317.1, HEY2, RNF111, AC135388.1, RMP24, ENSG00000225979, PKP4-AS1,
PARP11, BCAN-AS2, ZNHIT1, PSMA4, SMKR1, LINC03100, LRRC24, APOL2, IL18, SORL1-AS1, RNASE1, CSNK2A2IP, MSH5, VNN2, ZFPM1-AS1, ENSG00000254140, NEMP2-DT, ACOT13, NKX6-3, RNASET2, PDSS2, GRB10, RNU2-2, ENSG00000261759, NOSTRIN,
MTND1P24, MCEMP1, FPGS, KMT5C, GPR15LG, ENSG00000267852, RNU6-927P, NMUR1, ENSG00000234076, SENP6, AC005832.1, AL592071.1, ENSG00000241621, PBX4, ENSG00000251680, CLEC4G, MT1X, ENSA, ENSG00000213172, SIX1, RBSN, BMP2K-DT, CCDC191, RDX, EPHX1,
ARHGAP31-AS1, HAPLN1, ENSG00000233255, KLF16, MT-ATP6, RGL2, ENSG00000258620, RHEB, LOC124903037, ENSG00000258529, ZMYND10, EVA1A, HJURP, SACK1D, LTN1, LOC124904137, GPR176, BEGAIN, ENSG00000271253, POLE3, SELENOT, ZNF428, SCAMP3, ENSG00000276805, SLC2A5,
MT-ND1, SNHG20, ENSG00000261886, RNU6-1262P, ABHD4, FGL2, DNAJB1, OR7E14P, PLBD1, ENSG00000269859, SMG6, ZNF683, SKIC2, CFAP96, PRR16, AC091133.3, MAP3K13, DOCK6, UBE2Q2, ENSG00000176912, TRAPPC5, AASDH, ENSG00000256206, AC104695.3, AC005537.1,
TMEM216, ENSG00000111780, ENSG00000233044, DOK4, ENSG00000105694, AC016831.1, SLC9A4, CARD10, TRAV5, EVPL, ECHS1, AP000347.2, ENSG00000238279, MIR4667, AC009779.5, KLHL31, AC110285.6, ENSG00000283352, ZNF585A, CSTB, CRTC3-AS1, CALCOCO2, UTS2, POMGNT1, NEUROG2-AS1,
PTPRG-AS1, AC012501.2, C12orf60, CBLL1-AS1, APOA2, ENSG00000188459, C2, SNORA13, TIMP2, BTBD8, CRYBG1, NUP54, NATD1, NPHS2, ENSG00000260352, GPR137, ENSG00000271430, TESK1, ENSG00000228933, HAUS3, ACP1, GNAI3, SLC20A1, UBTD1, TMA7,
CHKB-DT, ZFC3H1, LOC100533667, DNAJC28, TECR, RSRP1, ANGPT1, BBS7, GUCY1A1, KPNA6, ENSG00000268849, TGM3, RTKN2, PUS7L, ENSG00000251131, FOSL1, TAFA2, CRYBG3, MTERF4, IGFBPL1, DEPDC5, MIR642B, NHSL3, YPEL3-DT, SYNJ2,
AP000936.1, SDHD, RNVU1-2, SERPINB1, TMLHE, PPP1R14C, DNAI3, BCL2L1, ATP5F1E, FAM86JP, AC073316.2, GMFG, WDR36, MIR4483, TSKS, ENSG00000237835, DDX52, POMZP3, AC105094.2, MIR7156, STKLD1, CNBD1, RFPL2, QPCT, CNTROB,
AC105924.1, ENSG00000249266, DENND5B, CCNQ, NAXE, COL21A1, GOLGA7, ENSG00000200488, OR51B5, RXYLT1, NPIPB2, RGPD8, AKAP12, AC005789.1, LRRC71, EXOG, AL591845.1, AC080129.1, VASH1, TBATA, LOC100289479, TRAF6, PLEKHH2, MS4A7, WDR17,
ENSG00000176124, AACS, RNU6-1103P, MS4A6E, DDX60L, RNU6-948P, AC093503.2, LOC124900319, MAB21L3, BRSK1, ENSG00000280916, AL139193.1, ENSG00000231584, AL162430.2, ENSG00000225880, RABL2A, AGBL5-AS1, ENSG00000235238, NPC1L1, ANAPC1, PVT1, AGMO, AC008395.1, ENSG00000213486, KCTD15,
LAX1, GTF3AP2, AC009093.4, ENSG00000245330, CDKN1A, ENSG00000280010, LINC01600, SYCP1, KRTAP2-4, RAD9A, ENSG00000202360, TDP1, SLC2A9, ENSG00000253186, GAK, AC090527.3, CCDC88A, LINC-PINT, LCT-AS1, AC008686.1, DNAJC30, GYPB, AC114271.1, FKBP1B, NEK3,
ADIRF, RPS4XP16, GYG1, NTF4, BRIP1, RPL26P6, ISY1, HSPA2, GALNT1, LINC01431, IMP3, RNU7-143P, MAP2, TSPAN15, HTR7, ENSG00000274347, ETV4, NME1, NANS, DDX39A, AL031600.3, RNVU1-21, KAAG1, BNIP3P22, AC124016.2,
LINC02202, ENSG00000237978, UBFD1, LOC101928952, DPY19L2P2, MIR6868, AD000671.3, LURAP1L-AS1, IFI6, LOC107987142, AC024257.1, TCEANC2, IRF7, ADGRF5P1, ZSCAN25, SDHAF4, DLX3, TRAV9-2, LOC124904669, ENSG00000260803, UBR5, GRB7, RPS4Y1, AC005520.5, ZDHHC17,
MT-TR, AC009318.3, MT1G, ENSG00000215369, MIR4505, FAM47E-STBD1, PSKH2, AC009292.2, FOXN2, ENSG00000279730, FBXO15, ENSG00000214975, SHPRH, DHX36, PPP1R7, STK31, LOC100505985, TRAJ3, HOXA11, L3MBTL4-AS1, TRBV25OR9-2, ULK4, PFKFB4, ENSG00000236021, SMC4,
ZNF341-AS1, AKAP7, SMARCA4, ERG28, KIR3DX1, SBNO2, LINC02054, AIG1, RPS15AP32, AL357054.4, SLC22A17, BST2, VAMP2, PPP2R5E, ZNF517, CALCP, ENSG00000279472, THNSL2, RPS4XP13, ADRB2, TMEM268, SCNN1G, MADCAM1, DNAJC19, PTPN21,
MIR1322, ENSG00000273908, RNU6-9, AC022098.4, MRPS9, UNC5B, RNU6-380P, GARIN5A, FAM133B, ENSG00000228354, USP45, MBD3L1, AC130371.2, PLA2G4F, BCL2, FLYWCH2, SPNS3, RPL21P1, TNFSF14, ENSG00000259205, AC026691.1, EML3, HCG15, KANSL1, PMF1,
RN7SL420P, ENSG00000254104, ENSG00000254328, ZNF615, RBM27-POU4F3, GTF3C2-AS2, ZNF530, MALSU1, MIR4645, MSMP, AC133919.2, FCRL4, TBC1D32, LRRK1, ZNF256, LOC105370489, TACO1, RGS9BP, H2BC7, ENSG00000264860, ENSG00000251569, ENSG00000254572, DSN1, HINT3, CCDC85B,
ARPC5L, RNF128, TARDBPP2, ABHD1, MAGOHB, ENC1, RPL7P61, CTNNA3, TLK2, TWF2, ZNF106, AL023806.1, STMN2, CORO7-PAM16, UNC5CL, METTL8, ATL2, COMMD2, ITGA4, AMER1, AC009309.1, CCDC163, CC2D2B, MROH7-TTC4, FIRRM,
LINC02683, LINC02217, AP003718.1, LINC02166, MIR3939, ZNF726, VPS26B, FSIP2, SSR3, TPBGL, HNRNPR, NDUFC2-KCTD14, ROCK2, DGLUCY, PARM1, BEND3, PDE4A, WHAMM, ENSG00000248528, LOC105377261, LVRN, ENSG00000225253, FANK1, LINC01566, ACBD3,
CKMT2-AS1, ENSG00000228330, ADAMTS9-AS2, TUBA1C, CLDN8, C10orf143, ENSG00000231366, PGLYRP1, TCP11L1, FBXO24, RBMX2, ARHGEF4, AF127577.3, LOC100420096, SRPK2, STX2, SH2B3, ENSG00000267764, BRIX1, NDUFAF1, ATP6V1B1-AS1, ARMC7, SOSTDC1, MS4A15, SNORD127,
RNU6-611P, SEC61G, MAP9, OSBPL3, RNF227, DRD3, DNAH7, ENSG00000232963, ADORA1, AC090971.1, PROKR1, MIR6081, AC104472.1, ENSG00000280303, ECI1, SRGAP2C, TMIGD3, CDK12, WDR45, AC009970.1, ZNF780B, CA5B, LINC00208, LOC124900529, NEDD4L,
CCSER1, FANCE, EIF4EBP3, ABHD14A-ACY1, CCNE2, TRIM26, TFRC, HLA-F-AS1, CLUHP3, CATSPERG, ENSG00000250634, GMPR, RPL35A, PYDC1, ENSG00000267480, SEC14L6, COL5A1, FZD4-DT, TTYH3, RPL26, AL138760.1, TRIP4, AC006441.1, LINC02025, ENSG00000233460,
SPIN1, EEF1AKMT1, ENSG00000230834, REL, PSMC6, RN7SL760P, CHRNB1, ENSG00000260889, RNA5SP395, GAPVD1, FAM20A, SLC6A5, TARS3, OCRL, PPP2R3B, ENSG00000271299, LINC02160, SNORD48, SYNE3, SSH2, IL17B, NEURL1B, MAP3K7, MDN1, ENSG00000258359,
TSLIG3C, AP003419.2, LINC01679, LINC02772, GPRASP1, PURPL, MIR9-1HG, OR10G8, SUN3, MEI1, G6PC1, ARHGAP27, SPOCD1, MIR548AQ, AC040904.1, ZNF408, ENSG00000201510, SELENBP1, GID4, ABCB1, RNU7-195P, ENSG00000220734, RN7SKP222, ENSG00000280420, RNA5SP39,
INHBA, TAF4B, IQCF2, TICRR, TTC23L-AS1, BANK1, ZNF658, PGK1P2, APPL1, NPEPPS, Z93930.3, WDR83, DDX5, ENSG00000268804, ERAP2, CBX7, KRTAP27-1, ZNF226, CIMAP1B, FLNA, NDFIP2-AS1, MRPL17, CCDC83, MBTD1, FGF12-AS2,
GDPD4, ENSG00000231699, ASNSD1, ENSG00000272455, STX5, ANKRD35, RPS2P34, ASAP3, ENSG00000277981, LOC124900464, ECHDC1, INSIG2, ERP44, AC079790.1, RNVU1-24, FOXF2, ATP6V1A, R3HDM1, SAXO2, AP003354.2, RPS3AP47, PCBP2-OT1, SNORD125, CREB3L1, LINC01716,
TLNRD1, LRR1, CDC42EP5, RNU6-1258P, FAM222A-AS1, CARM1, GPR6, AC136475.5, EDC3, ENSG00000236255, ENSG00000236172, ENSG00000269533, NPC1, RRP36, ENSG00000249026, SPATA6, MBNL2, DZIP3, TFPI, CFAP141, LOC196469, ENSG00000180172, ZNF816-ZNF321P, PIK3CB, ADCY7,
RNF138, PYM1, DNM1, RNU6-616P, OSTF1, RN7SL3, CCL4L2, FAF2, MT-CO2, PTPN18, LOC100506271, ARID1A, ENSG00000177822, AL583722.2, HCFC1R1, NPHP3-ACAD11, RASA2-IT1, RETN, ACTL7B, RNU6-999P, NINJ2-AS1, ADA, ANTXR2, RNU6-1034P, SFT2D3,
CLTA, DLGAP5, H2AC12, MACC1, RN7SL670P, SNORA44, GNPNAT1, ENSG00000253569, SLC2A2, ENSG00000227179, RNU6-1154P, PARG, ENSG00000246889, CLOCK, CATSPERD, MYBPC1, CTSZ, MEMO1, ZDHHC16, DIMT1P1, ZNF804A, SCARNA1, LOC101928295, RBX1, CFAP65,
EPB42, UBE2J1, PPM1N, CTRB1, NECTIN1-AS1, AL050403.2, FOXD3-AS1, ANKHD1, GPATCH2L, PLAT, SUCLA2-AS1, AC023347.1, F7, RPL23AP79, AL807740.1, ENSG00000228620, SPDYA, RNA5SP257, SCN11A, MRAS, KDR, GMNN, ITK, ENSG00000242365, ZNF213,
SACK1A-AS1, PRRG4, CHPT1, TSGA13, MIR107, TMEM191C, ENSG00000258154, TOP1MT, ENSG00000279183, PRUNE1, PABIR3, SSC5D, ASPNAT, LINC02499, COG4, BCL2L13, BTF3, XAGE5, MYRF, CDK11A, BSPH1, H3P33, BCL9L, ALDH3B1, NECTIN4,
TIMM17B, SCARF2, TRCR1, AC009950.1, MIR4500HG, DNA2, PPM1D, RAET1E, ENSG00000258457, COL9A1, KNG1, LDAH, ENSG00000253952, RN7SL592P, KRT8, TRAF1, ENSG00000235617, RNFT1-DT, HEY1, CD81, SNORD12B, CALM2, PJVK, FN3KRP, RAD17,
KIF20B, PBX3, ENSG00000255213, DDHD1-DT, UBE2R2, TGFBR3L, ZNF445, ABHD12, ENSG00000188185, ENSG00000281769, TCEANC, SOX13, ENSG00000260148, ENSG00000236500, AC015911.9, GNPTAB, ENSG00000261458, MIR606, SNX25, NRL, AL158147.1, LINC01215, ENSG00000266441, HIC1, LGR4-AS1,
TSPAN31, NIBAN2, TSSK3, ARF5, LOC101928893, TEX48, AC098850.2, ALDH1A3-AS1, ADSL, SNRPD2, LINC02927, AL391095.3, MIR4488, CD36, ENSG00000237831, ENSG00000231988, GEMIN8, ENSG00000261431, INTS4, AC114956.3, SCUBE2, CACNB4, AC104982.2, SVIP, NAA15,
MIF, AGTRAP, AC079949.2, ADAMTS5, NCAM1-AS2, SEPTIN4-AS1, LINC00323, PIGS, ELL2, Z98752.4, MIR5007, ENSG00000268379, DNAH1, NSMF, UQCRHL, RBM45, KAT6B, UQCRFS1-DT, AC012339.1, AC109597.2, ENSG00000227953, ENSG00000236008, CFAP74, LCMT1-AS1, RPL32P3,
ATOSA, CABLES2, IQCE, SPHK1, LSM3, TOPBP1, SLC9A9, PLSCR4P1, MBD1, ABCG4, MIR503, REP15, MROCKI, AC121761.2, LOC100421142, EPS8L2, AC005899.7, RAP2C-AS1, SUSD6, IMPDH2, LOC283038, RPL17P19, CAPZA2, MAPK9-DT, ZNF596,
MHENCR, SEC22A, C10orf67-AS1, RNU1-130P, ENSG00000203497, ATOSB, DPYD, PAQR3, DNAJC12, DEFB124, RNF7, ENSG00000234928, AHNAK2, DRC8, ENSG00000263709, THOC2, RPLP2, MAP4K5, AL133396.2, DPRXP4, ZFAND3-DT, ZDHHC18, ENSG00000271888, ADAMTS7P4, SFXN2,
LINC01625, TM9SF4, ENSG00000272259, LOC124900398, MIPEPP3, SGCD, RPS23, BBS7-DT, RAB10, ENSG00000238156, BNIP3P11, AC074138.1, ZNF641, MTF1, STX11, MOB1A, RN7SL1, FASN, ENSG00000252200, PRRT3, KCNC4, FERRY3, EPOP, PAGE2B, MPZL1,
SNORD115-46, HMGA2-AS1, LIMD1, ENSG00000202249, H4C16, TCTA, HSF1, SCEL, OSTCP1, ENSG00000279886, ZC3H12C, ENSG00000255315, ZNF705A, ENSG00000268858, RASL10A, STMN1, TFDP1, RN7SKP241, ACP2, ENSG00000271600, ENSG00000269476, MBP, ZNF81, MIR4673, MAOA,
ENSG00000263870, KDM1B, SANBR, ENSG00000221990, RPS25P7, FABP5, AC022509.3, ANKRD36, MIS18A, CYP1B1, RPAP2, FBP1, IL6ST, EIF4A1, LOC105375903, HNRNPA3, NAPEPLD, AC002465.1, SCP2, SNHG1, REX1BD, ENSG00000241990, AC011120.1, CD101-AS1, MIR489,
PTDSS2, SNAI3, CEP19, ENSG00000244301, MAP1LC3A, ODAD4, RNU6-165P, TRPC5OS, GGA2, AC112187.3, TIGD5, PPP1R3F, NT5C3B, LINC01646, ARHGEF12, ENSG00000280215, FUNDC1, SCMH1, ZNF519, C2CD3, ENSG00000263082, EPN1, CNOT3, RPS2P16, TMEM230,
ARHGAP4, RPS18, AC005479.2, AL161729.2, PTPN4, ENSG00000272282, ENSG00000279602, THBS1, CIB1, LINC01315, RGL4, RRAGA, CNOT4, SNORD69, MT-TE, ENSG00000234204, RBM10, DQX1, ENSG00000257193, DHCR7-DT, SURF2, SLC25A10, AC087286.1, AP5S1, FCRLB,
ENSG00000249600, RBM39, RPF2P2, DDX17, UNK, POLI, ENSG00000232912, SIAH1, RNF44, MIA2, IMPG1, WDR48, CERK, FAM117B, DGAT1, SORT1, ZFHX4-AS1, FBLIM1, MIR5092, RNU7-183P, LINC01915, ENSG00000235297, ZNF18, AC004160.1, DUX4L18,
AC012640.1, VKORC1, ABRAXAS2, LINC02257, LOC107985688, PRDX1, NRIP3, RNA5SP481, TRBV10-3, ENSG00000268997, AC009133.2, DNLZ, TG, SCAMP4, MIR449B, DDOST, MAGED1, AL691403.2, RPL12P12, PPP2R1B, ENSG00000255300, ENSG00000283430, AL135910.1, DHX35, ATP5MC2,
ENSG00000260874, KLHDC2, HCRTR1, MIR4470, RNU6-39P, ENSG00000245059, C4orf36, COPS6, HIGD2A, CEMIP2, ENSG00000255508, IKZF5, ZNF665, ENSG00000225978, GSTA4, AL137802.2, ZNF30, ENSG00000233691, ENSG00000228485, STK4, ENSG00000259215, SLC25A53, FOLR3, GPS1, ENSG00000277809,
MAPK3, PIP5K1A, DIO2, TOP6BL, ERBB3, AL162741.1, ENSG00000249406, CNTFR, ENDOG, SNHG32, TM4SF19-AS1, HAX1, CERS5, GTF3C4, AL591686.1, PSEN1, MRI1, SMURF2, MS4A4E, H2AC7, RBM18, AC005544.2, ENSG00000245322, CECR2, FAM216A,
SLC39A1, STIMATE-MUSTN1, ENSG00000206144, AC123595.2, ARMCX6, CRYZ, AC116036.2, LOC105371773, ENSG00000266202, SEMA7A, APBB2, AL731575.1, ENSG00000268357, CIROZ, FGD2, RPL23AP8, DCPS, WBP4, LOC100421658, LOC107986281, ATG2B, CCNY, AKAP1, SERINC4, LINC02274,
FAM229B, ENSG00000213128, RPS18P1, STXBP6, TNS2, SYNE1, NTRK3, ALG10, ENSG00000276058, TTC16, TRBV14, AL391834.1, CEP44, ANKRD34A, ZFP41, RTL8A, WDR83OS, PPARA, AL590666.3, ENSG00000283196, AL121672.3, TGFA, ENSG00000234811, AC023389.1, DENND3-AS1,
AL138895.1, RPL19P13, PWWP2A, LINC01255, TLR8, MTARC2, AC092431.1, SNX4, ENSG00000270084, ZNF250, UXT, PXMP2, DHDH, TEF, LOC124905258, CEP120, ENSG00000277994, CREG1, NCAPH2, HLTF-AS1, ENSG00000250347, ENSG00000229947, SMPD1, AFTPH, COL18A1,
C2CD4A, ZNF180, AC017083.1, GSG1, KLC2, PGAM1, AP4B1-AS1, SETD1A, MIEN1, CDC23, AC243547.2, TTYH1, AGAP2, SNCAIP, DDB1, PPIL6, FREM3, AL357673.2, EEF1D, CPE, CKAP4, MIR599, ZDHHC2, KLF2-DT, EPIST,
ACTMAP, RNU6-193P, AC008676.1, DCTN3, RPL10P1, MIR9-3HG, RN7SK, OR8J2, STXBP4, ENSG00000237294, KANSL3, CNGA4, MTPAP, MYC, FAM114A1, BTLA, FAM107B, LINC02069, AL133467.2, LRRC70, TUT7, AL354892.2, MBD4, SNORD70B, URM1,
ENSG00000267446, RPS26P24, MTUS1, ENSG00000271495, LINC01929, SCN1A, ENSG00000254853, C16orf86, ENSG00000267084, VSTM4, CUTA, KLHDC8B, ENSG00000270780, TBC1D15, LINC01686, MCTS1, MTF2, ENSG00000167774, ENSG00000237276, CHCHD1, PNPO, ENSG00000279431, SH3GL1, ENSG00000281772, RNU6-909P,
LINC01928, FKBP8, DNAAF3-AS1, AC110285.5, CLEC4C, ENSG00000279642, UBE2A, AC068025.1, AP001469.3, PPOX, SRGAP2, TRAJ61, SEPTIN7P9, RNU6-505P, TOX4, RPL26P5, PCLAF, ENSG00000250711, RPS20P29, CD14, ZKSCAN3, AC118553.1, ENSG00000270542, MLXIP, NBEAL1,
ALDH1A3, AC078795.1, ATXN7L3, RNU6-540P, GUCY1B1, RASA3, PTPRU, LOC100420008, RAD9B, MPI, ARPC4-TTLL3, POLG2, LINC00485, RPL21P60, PLPPR1, WBP2, FAM43A, FXYD2, SLC9B1, BBLN, ENSG00000229599, HSD17B6, TLE4, MPST, ACADSB,
HLA-K, RBM47, ITGB1BP1, AC097375.1, AL592166.1, ENSG00000124224, ENSG00000234784, TES, NDUFA8, ENSG00000279705, CLUHP5, CHP1, AC006504.7, MICAL2, MLC1, ZNF577, TMC4, PRAP1, CXCR3, HROB, HEPHL1, PRKAR1B-AS1, AL139420.2, OR8B6P, CDK5RAP3,
MIR6782, SNORA7A, ZNF143, IPO7, ZNF669, STXBP3, RNU6-1005P, MAN1C1, NHERF1, ENSG00000266994, TBR1, SNORA25, MNDA, RPL17P14, ENSG00000266416, TUBB2A, AL359979.1, WDR81, GCSAML, SV2A, SUGP1, IFT46, SLN, CEACAM3, SLC7A8,
ENSG00000227836, PPP1R13B, SORD2P, ADAMTS6, NECTIN2, ENSG00000231747, YAP1, PAH, TRIM16, ALAS1, HIVEP1, SLMAP, SUGT1P1, SWAP70, ENSG00000258982, ECD, PLCXD1, UBQLN4, RFWD3, CSDE1, ENSG00000250999, TTC23-AS1, IL10RA, IRS1, SACK1G,
AC012291.2, AC130371.1, ENSG00000260650, CARS1, RN7SL454P, ENSG00000273154, KLHL5, ATP6V1H, PSMD5, RPL13P5, LINC02851, RPL14, AHSG, POLD2, ENSG00000230198, SPMIP3P1, PAM16, LINC02366, LINC01203, CYP2F1, ZNF778, THOC1, ENSG00000254687, ENSG00000251675, TRBV9,
ENSG00000243403, CGB1, CAND2, ENSG00000237753, ENSG00000229388, SLC35A4, COLEC11, ARRDC3, CLEC4A, KRT78, ENSG00000225642, WNK4, ZNF221, AL163051.2, TLK1, LINC02906, ZBTB14, PYROXD2, KLHDC10, LRRC51, LINC02175, MT-TC, SNX18, SLC25A26, TPP2,
TAS2R15P, NFE2, CCDC71, VWA7, C1orf159, TCAM1P, NKAPD1, MYH15, AC017015.2, IMPA1, EPHA6, PRKCQ, SEC31A, NT5C2, CR1, RNA5SP425, CHURC1, ENSG00000253553, ENSG00000271443, RNU6-992P, ENSG00000258636, RNF38, TRIM13, CDHR3, ENSG00000229539,
MGAT5, ENSG00000267261, CALR, LYPLAL1-DT, ENSG00000237864, ADAT3, LRP2, MT1F, ENSG00000258230, ENSG00000233236, JAK1, LINC01252, COL6A4P1, RNU6-1220P, IGHV3-36, VMA12, TRIP12, PIP5K1B, ENSG00000228782, RECQL5, MIR3199-2, FKBP14, AL158211.4, BUD31, MAN2A1,
PDE5A, TMEM151B, GPAT3, DNAJC9, ZNF132, ABHD14A, MICU1, LOC100420944, SNORA11B, ENSG00000238048, TEKT1, UBE2T, AC004771.3, ATP6V0D2, AC090578.2, TSSC4, NUCLEOLIN, TRAPPC11, YIPF7, AC087623.3, BICDL1, C1orf54, ENSG00000267340, LINC02131, AIRIM,
MRPS15, LINC00327, ENSG00000237423, AL513321.2, ENSG00000259579, SLFN5, SULT1E1, LRIF1, ENSG00000276486, ENSG00000257526, ENSG00000230953, ENSG00000279836, SDF4, SRRT, GOLPH3L, NRIP2, ANGPTL6, ENSG00000214727, CPT1A, METAP2, FAM227B, ENSG00000241721, ADORA2B, ASGR1, YME1L1,
ARMC3, ADH6, AC008083.2, NFKBIE, ENSG00000145979, GYG2P2, MET, ENSG00000271414, EIF5, FBXO43, TRMT6, TYW1, TTC39C, ENSG00000237352, ANKMY2, AC010319.3, LOC124900246, MOCS2, SMPD4, DGAT2, ENSG00000151327, RNU4-90P, PHKG1, SLC35G2, RAB1A,
S100A1, COA6, ZNF875, FNBP1L, PLAC9P1, IFNA8, TCF3, ARSI, TENT4B, TMEM91, TRAV22, ZNF320, BYSL, ENSG00000272921, NUDT22, ZNF12, POLR2M, ROCK1P1, AC009495.1, RNU6-402P, ASPSCR1, ENSG00000197912, RAB27B, AC245100.1, ENSG00000272410,
MIR133A1HG, MIR210HG, ENSG00000254554, AP3B2, FRMD3-AS1, ENSG00000230258, SDF2, RNU7-97P, CLCN3, SLC25A18, KCNQ5, ANKRD17, AL713965.1, RPSAP16, MIR191, LINC01805, CEP192, AC124276.1, AC087623.2, DKKL1, NR2C2, TACSTD2, PVALB, AC013546.1, ACSM4,
GOLGA3, LOC124900372, H2AC10P, KANK1, AL021807.1, CDV3, SLC51B, TMSB4X, LOC101928009, INAVA, DAG1, DECR1, LRRC77P, HMMR, ENSG00000231619, ENSG00000214035, TSC22D1-AS1, SH3BGRL3, MIR3680-1, HSPA14, LINC01348, ZBTB40, RCL1, SLC7A5P1, AL513314.2,
NUDT3, DHX29, CYB561A3, MYDGF, CDK2, TAF4, NINL, RN7SKP64, AL356309.1, SHQ1, GFUS, MIR4699, RNU6-1095P, C2orf92, ENSG00000271377, ENSG00000279423, WDSUB1, LIG4, ENSG00000231566, PRIM2, ENSG00000233318, DIS3, DOCK7-DT, TOPORS, RNU6-1121P,
ZC3H12A, SYT12, AC022973.4, EPS8L3, B4GALT5, ENSG00000203648, TPBG, ZNF32, NXPH3, FBXL18, CD2AP, C2orf76, THG1L, CRIP3, RCAN1, LINC02356, HACE1, ENSG00000226098, AP002761.2, LINC02766, AC009411.1, BMF, DDA1, KIF26B, RPS6P3,
AC084125.1, ENSG00000103472, PROX1, ZNF484, APC2, DST, ZNF585B, FYRD1, FAM131A, CDH2-AS1, APOBEC3D, ENSG00000270149, ASB13, GNB3, MAGI1, DCP1A, ENSG00000258769, INHBB, ENSG00000259319, ENSG00000215409, DGKH, ARL5AP3, RN7SL426P, LINC02724, CMTM4,
EHMT2, HEATR5A-DT, NDUFAF4, EIPR1, S100A6, ENSG00000271040, AC011731.1, CLEC16A, TRBV17, ALPK2-AS1, ALKBH2, ANKRD52, ENSG00000179342, ANGEL1, ENSG00000273724, AC008764.7, ACTN1-DT, RNA5SP364, ENSG00000267280, ICMT-DT, ENSG00000229421, IWS1, ZNF711, OR2L5, CKS1B

Factor: CEBPA (CCAAT enhancer binding protein alpha)
